Organism: Homo sapiens
Source: Enrichr library Jensen COMPARTMENTS
Set type: proteins located in a subcellular compartment
Resource: http://compartments.jensenlab.org/

Genes (50):
AKAP11 APC ARHGEF2 ARID1A ARMC8 AXIN1 CD4 CHRNA4 CRP CRYGD CTNNB1 DHFR DUSP4 EN1 ETFA FOSB FRAT1 FUS GID4 GID8 GSK3B GSKIP GSTA3 HMGA2 LGALS3BP
MAEA MDH2 MKLN1 NAMPT PAK4 PHGDH RANBP9 RMND5A RMND5B SCN10A SLC19A2 SPAG9 SUMF2 TNFRSF9 TNFSF9 TPH1 TRDN TRPV4 UBE2D2 UBE2H UBE2K UBQLN1 UBQLN2 VAV1 WDR26

Gene list: GID complex
